Set: 3',5'-cyclic-nucleotide phosphodiesterase activity
Species: Homo sapiens
Database: Harmonizome dataset GO Molecular Function Annotations 2015
Description: Catalysis of the reaction: nucleoside 3',5'-cyclic phosphate + H2O = nucleoside 5'-phosphate. (Gene Ontology, GO_0004114)
Link: http://amigo.geneontology.org/amigo/term/GO:0004114
Set type: molecular function

Genes (24):
- PDE10A (phosphodiesterase 10A)
- PDE11A (phosphodiesterase 11A)
- PDE1A (phosphodiesterase 1A)
- PDE1B (phosphodiesterase 1B)
- PDE1C (phosphodiesterase 1C)
- PDE2A (phosphodiesterase 2A)
- PDE3A (phosphodiesterase 3A)
- PDE3B (phosphodiesterase 3B)
- PDE4A (phosphodiesterase 4A)
- PDE4B (phosphodiesterase 4B)
- PDE4C (phosphodiesterase 4C)
- PDE4D (phosphodiesterase 4D)
- PDE5A (phosphodiesterase 5A)
- PDE6A (phosphodiesterase 6A)
- PDE6B (phosphodiesterase 6B)
- PDE6C (phosphodiesterase 6C)
- PDE6D (phosphodiesterase 6D)
- PDE6G (phosphodiesterase 6G)
- PDE6H (phosphodiesterase 6H)
- PDE7A (phosphodiesterase 7A)
- PDE7B (phosphodiesterase 7B)
- PDE8A (phosphodiesterase 8A)
- PDE8B (phosphodiesterase 8B)
- PDE9A (phosphodiesterase 9A)
